Cell type: Monocytes, Urinary
Species: Homo sapiens
Database: singleCellBase
Papers: Antibody targeting of B7-H4 enhances the immune response in urothelial carcinoma
Tissue: Urinary

Markers, PMID 32363111 (3):
- ITGAM (integrin subunit alpha M)
- Ly6 C
- PTPRC (protein tyrosine phosphatase receptor type C)
